# Tonsil-L2-ILC1

Organism: Homo sapiens
Source: Enrichr library Azimuth 2023
Set type: marker genes of a cell type
Resource: https://azimuth.hubmapconsortium.org/

Genes (9):
- LINC00299 (long independently transcribed non-coding RNA 299)
- GNLY (granulysin)
- XCL2 (X-C motif chemokine ligand 2)
- NMUR1 (neuromedin U receptor 1)
- XCL1 (X-C motif chemokine ligand 1)
- FCER1G (Fc epsilon receptor Ig)
- KIT (KIT proto-oncogene, receptor tyrosine kinase)
- SH2D1B (SH2 domain containing 1B)
- TRGC1 (T cell receptor gamma constant 1)
